# anatomical structure development (GO:0048856)

Organism: Mus musculus
Source: miEAA, GO Annotations indirect mature

microRNAs (145):
mmu-miR-126a-5p, mmu-miR-485-5p, mmu-miR-465b-5p, mmu-miR-879-5p, mmu-miR-568, mmu-miR-5113, mmu-miR-466a-5p, mmu-miR-450b-5p, mmu-miR-329-3p, mmu-miR-15a-5p, mmu-miR-3968, mmu-miR-713, mmu-miR-677-5p, mmu-miR-871-3p, mmu-miR-3102-3p, mmu-miR-3089-5p, mmu-miR-297b-5p, mmu-miR-687, mmu-miR-759, mmu-miR-1970, mmu-miR-7b-5p, mmu-miR-758-3p, mmu-let-7b-5p, mmu-miR-29a-3p, mmu-miR-30e-5p,
mmu-miR-3963, mmu-miR-466l-5p, mmu-miR-466j, mmu-miR-381-3p, mmu-miR-362-3p, mmu-miR-511-3p, mmu-miR-124-3p, mmu-miR-466l-3p, mmu-miR-466p-5p, mmu-miR-7a-5p, mmu-miR-26a-5p, mmu-miR-301b-3p, mmu-miR-1952, mmu-miR-3095-3p, mmu-miR-206-3p, mmu-miR-684, mmu-miR-669f-3p, mmu-miR-466f-3p, mmu-miR-15b-5p, mmu-miR-546, mmu-miR-425-5p, mmu-miR-669a-3p, mmu-miR-466e-5p, mmu-miR-141-3p, mmu-miR-1198-5p,
mmu-miR-200c-3p, mmu-miR-410-3p, mmu-miR-200b-3p, mmu-miR-669a-3-3p, mmu-miR-9-5p, mmu-miR-30c-5p, mmu-miR-344d-3p, mmu-miR-129-5p, mmu-miR-200a-3p, mmu-miR-183-5p, mmu-miR-3473c, mmu-miR-5126, mmu-miR-599, mmu-miR-468-3p, mmu-miR-3086-3p, mmu-miR-297c-5p, mmu-miR-698-3p, mmu-miR-215-5p, mmu-miR-3101-5p, mmu-miR-3082-5p, mmu-miR-466i-5p, mmu-miR-29c-3p, mmu-miR-216b-5p, mmu-miR-590-3p, mmu-miR-302a-3p,
mmu-miR-192-5p, mmu-miR-324-3p, mmu-miR-291a-3p, mmu-miR-124-5p, mmu-miR-181a-5p, mmu-miR-5101, mmu-miR-465a-5p, mmu-miR-344e-3p, mmu-miR-19b-3p, mmu-miR-666-5p, mmu-miR-17-5p, mmu-miR-539-3p, mmu-miR-294-5p, mmu-miR-295-5p, mmu-miR-34b-5p, mmu-miR-694, mmu-miR-466d-5p, mmu-miR-760-3p, mmu-miR-540-3p, mmu-miR-30b-5p, mmu-miR-136-5p, mmu-miR-1187, mmu-miR-669m-5p, mmu-miR-29b-3p, mmu-miR-344b-3p,
mmu-miR-128-3p, mmu-miR-669o-3p, mmu-miR-222-3p, mmu-miR-340-5p, mmu-miR-30a-5p, mmu-miR-486a-5p, mmu-miR-466m-5p, mmu-miR-362-5p, mmu-miR-374b-5p, mmu-miR-20a-5p, mmu-miR-369-3p, mmu-miR-665-3p, mmu-miR-1199-5p, mmu-miR-142a-5p, mmu-miR-532-5p, mmu-miR-342-3p, mmu-miR-210-3p, mmu-miR-335-3p, mmu-miR-297a-5p, mmu-miR-344g-3p, mmu-miR-384-5p, mmu-miR-1962, mmu-miR-664-3p, mmu-miR-30d-5p, mmu-miR-24-3p,
mmu-miR-1a-3p, mmu-miR-3062-5p, mmu-miR-1195, mmu-miR-338-5p, mmu-miR-466h-5p, mmu-miR-465c-5p, mmu-miR-3470a, mmu-miR-1928, mmu-miR-466i-3p, mmu-miR-543-3p, mmu-miR-429-3p, mmu-miR-106b-5p, mmu-miR-377-3p, mmu-miR-466q, mmu-miR-221-3p, mmu-miR-466k, mmu-miR-343, mmu-miR-1912-3p, mmu-miR-1264-3p, mmu-miR-541-5p
